Organism: Homo sapiens
Source: Harmonizome dataset GO Biological Process Annotations 2025
Set type: biological process
Association: gene-biological process associations from curated gene annotations
Measurement: association by literature curation

Genes (8):
- NOTCH1 (notch receptor 1)
- BMP2 (bone morphogenetic protein 2)
- SERPINE2 (serpin family E member 2)
- TTBK1 (tau tubulin kinase 1)
- LOC102724023 (glutamine amidotransferase class 1 domain containing 3B)
- BIN1 (bridging integrator 1)
- ID2 (inhibitor of DNA binding 2)
- CLCF1 (cardiotrophin like cytokine factor 1)

Gene set: positive regulation of astrocyte differentiation
Any process that activates or increases the frequency, rate or extent of astrocyte differentiation. (Gene Ontology, GO_0048711)
Link: http://amigo.geneontology.org/amigo/term/GO:0048711
